TCFL5 (transcription factor like 5)
Homo sapiens, ChEA3 tissue library, upper GI

Content: genes co-expressed with the factor in samples of this tissue

Co-expressed genes (300):
SLC18A2, SNTG2, LSM12P1, RPL7P38, RP11-463D19.2, RP11-478C6.2, RP11-433A19.2, RANP4, MTCYBP12, INTS4, RPL7AP28, RP11-874G11.1, RP11-312A15.3, CFAP53P1, ZDHHC23, RP11-474G23.1, EXOC3L1, NPIPB7, LA16C-3G11.7, TMEM268, RP11-1396O13.2, HNRNPCP6, GNRH1, IGHVII-20-3, ZC3H4,
AC016894.1, SETP17, RPL21P10, LAMC3, ZDHHC3, RPL26P31, PPRC1, RP3-477M7.5, AP000857.2, EMB, RP3-432I18.1, RP11-160H12.3, PTK2, RP11-925D8.1, CBL, NIFKP1, ZNF318, OR7E129P, JADE3, RPL7AP10, PRMT5, EFR3A, RP3-425C14.6, RP11-109L13.1, AC133965.1,
RP11-7F18.1, DDX18P1, RP11-432M8.18, YKT6, SLC25A31, RMDN2, PLOD3, TFEB, AC104076.2, ZNF726, RPS2P1, PPP4R3A, BCL9L, VPS4A, TESK1, RP11-569A2.2, RPL30P15, UNG, PRR22, ZGLP1, ZCWPW1, PUS3, SFTPD, RAB32, RPL7P11,
ETV4, CBX3P1, ZNF648, RP11-313M3.1, SOAT1, OR7E121P, RPS2P44, RPL7P20, TEX264, BRD4, RPS6P16, ALG1L13P, SRP72, LUZP4P1, OR7E101P, TRMU, METTL25, GPR3, PARP9, RP11-382N13.1, AC090498.1, ARCN1, RNF103-CHMP3, GLYAT, RP11-420A21.1,
ZNF747, RP11-26H16.1, AC098824.6, BAZ1B, OR7E128P, RP13-582O9.6, LOXL1, RARS1, ERG28, DAZAP1, GPX1P1, OR8B5P, NFE2L1, EXOC6B, VIT, TSGA13, PHC1, CISH, FAM78A, HNRNPA1P10, KDM1A, CTB-52I2.4, RP11-271K11.5, HLCS, CHMP4B,
SLC25A32, BCL2L2, BYSL, FOXO3B, ARPIN, POMGNT1, CYP4F30P, TPD52L2, RPL22P22, RPSA, PHF8, CYP21A2, SCARB1, ASB13, ARHGAP20, FANCI, LSM14B, MTND4LP30, TGFBI, AOC2, RP1-292B18.1, SPTBN4, MAN2B1, CNBD2, RPL36AP48,
CTC-512J14.5, RALY, AOC4P, TAS2R18P, CRIM1, SLC1A3, RPSAP15, RPSAP26, UBE4B, EIF4A1, SLC7A3, RP13-585F24.1, RPL4, AKT1, URB1, SCNN1D, RP11-548K23.11, GCNT2, ZBTB34, RXRA, RP11-109P14.8, SLC9C2, TOP2B, PI4K2B, H3P44,
HNRNPH2, PIGQ, SART3, KCNAB3, SRGAP2C, AJUBA, KIAA1755, ASMT, SUPT6H, PTPRU, CCT7, RPL21P2, ZNF146, ZNF33A, MPV17L2, PINX1, RPS2, RP3-347M6.2, GALNT18, PRPF3, LRP12, ASAP3, EIF2D, OPA1, GNL1,
RP11-340I6.4, PURB, RP11-771F20.1, DHX40, ZFAND1, MAPK11, SMTNL2, BHLHE41, CSNK2A1, PSMC1P5, YDJC, ABC7-42404400C24.1, TGFB1, NACAP8, CCNF, CCL4, NRXN3, H2AC12, ZHX3, L3MBTL3, S1PR5, RP11-295K3.1, TIGD5, NUP205, RPUSD1,
PTGFRN, HUNK, MRPL37P1, TSPAN2, PMS2P5, VASH1, ZNF326, VAPB, PPTC7, TPTE2P2, CMA1, MINDY4, TNXA, PTGES, SLC38A10, WDFY1, EEF1A1P14, TULP1, RP5-988G15.1, CS, STOM, RBBP8, SPATA31G1, SSPOP, UBTD2,
VWA8, RTN4RL1, ZNF790, HSPD1P10, KRTCAP3, CYP3A7-CYP3A51P, GEMIN4, GIMAP6, RIPOR1, GLT8D1, HS2ST1, ANO2, CNN2, CEACAM4, MTA3, AK4P1, ASB16, FLI1, ELOVL7, TBX2, GNA13, CTD-2207O23.12, LY6G5C, PDIA6, CBX6,
RP11-404P21.8, COPZ2, ZBTB21, SLC25A5P3, CDH12P2, RPIA, RP11-665C16.9, PODXL, RPL7P23, RP11-288H12.3, TRMT2B, HACD2, CORO2A, HIGD1AP17, MSH6, HSPE1-MOB4, ALDH18A1, SMCR8, LIN7C, ELF4, RPL7P9, RP11-1166P10.1, PAK2, OR7E38P, SLC35A2
